Organism: Rattus norvegicus
Source: Gene Ontology annotations
Aspect: cellular component
Evidence codes: IDA direct assay; IEA electronic annotation; ISO sequence orthology

Genes annotated directly (3):
- Cacna1b (calcium voltage-gated channel subunit alpha1 B): located in, ISO
- Ripor2 (RHO family interacting cell polarization regulator 2): located in, IDA PMID:24958875; IEA
- Ush2a (usherin): located in, IEA; ISO

Genes annotated directly: located in, IEA (4):
- Vezt (vezatin, adherens junctions transmembrane protein)
- Pkhd1l1 (PKHD1 like 1)
- Adgrv1 (adhesion G protein-coupled receptor V1)
- Myo1c (myosin 1C)

GO term: stereocilium membrane
The portion of the plasma membrane surrounding a stereocilium.
Identifier: GO:0060171
Parent terms: is a neuron projection membrane; part of stereocilium
